# stereocilium base

Organism: Bos taurus
Source: Gene Ontology annotations
Aspect: cellular component
Evidence codes: IBA biological aspect of ancestor; IEA electronic annotation; ISS sequence or structural similarity

The tapered base of the stereocilium adjacent to where it joins the hair cell body. This region contains a rootlet comprised of bundled actin filaments which spans the joint and stabilizes the stereocilium.

Genes annotated directly (5):
- MYO7A (myosin VIIA): located in, IEA
- PJVK (pejvakin): located in, IEA
- PTPRQ (protein tyrosine phosphatase receptor type Q): located in, IEA
- RDX (radixin): located in, ISS
- TPRN (taperin): is active in, IBA | located in, IEA

Identifier: GO:0120044
Synonyms: stereocilium taper
Parent terms: is a cellular anatomical structure; part of stereocilium
